positive regulation of TORC1 signaling (GO:1904263)
Homo sapiens, miEAA, GO Annotations indirect mature

microRNAs (651):
hsa-let-7a-2-3p, hsa-let-7a-5p, hsa-let-7b-5p, hsa-let-7c-3p, hsa-let-7d-5p, hsa-let-7e-5p, hsa-let-7g-3p, hsa-miR-1-3p, hsa-miR-100-5p, hsa-miR-101-5p, hsa-miR-103a-3p, hsa-miR-105-5p, hsa-miR-106a-3p, hsa-miR-106a-5p, hsa-miR-106b-5p, hsa-miR-10b-5p, hsa-miR-1184, hsa-miR-1205, hsa-miR-1206, hsa-miR-1207-5p, hsa-miR-122-5p, hsa-miR-1229-3p, hsa-miR-122b-3p, hsa-miR-1234-3p, hsa-miR-1237-3p,
hsa-miR-1247-5p, hsa-miR-1248, hsa-miR-1249-5p, hsa-miR-1253, hsa-miR-1255a, hsa-miR-1255b-5p, hsa-miR-1257, hsa-miR-125a-3p, hsa-miR-125a-5p, hsa-miR-125b-5p, hsa-miR-126-3p, hsa-miR-1260b, hsa-miR-1262, hsa-miR-1264, hsa-miR-1265, hsa-miR-1266-5p, hsa-miR-1270, hsa-miR-1271-5p, hsa-miR-1272, hsa-miR-1276, hsa-miR-1277-5p, hsa-miR-1279, hsa-miR-128-3p, hsa-miR-1283, hsa-miR-1287-5p,
hsa-miR-129-5p, hsa-miR-1299, hsa-miR-1301-3p, hsa-miR-1303, hsa-miR-1304-3p, hsa-miR-1305, hsa-miR-130a-3p, hsa-miR-130a-5p, hsa-miR-130b-3p, hsa-miR-130b-5p, hsa-miR-1321, hsa-miR-133a-3p, hsa-miR-133b, hsa-miR-1343-3p, hsa-miR-135b-3p, hsa-miR-138-2-3p, hsa-miR-138-5p, hsa-miR-143-3p, hsa-miR-145-3p, hsa-miR-145-5p, hsa-miR-1468-3p, hsa-miR-149-3p, hsa-miR-150-5p, hsa-miR-154-5p, hsa-miR-155-5p,
hsa-miR-15a-5p, hsa-miR-15b-5p, hsa-miR-16-5p, hsa-miR-17-3p, hsa-miR-17-5p, hsa-miR-181a-5p, hsa-miR-181c-3p, hsa-miR-182-5p, hsa-miR-1825, hsa-miR-1827, hsa-miR-183-3p, hsa-miR-183-5p, hsa-miR-184, hsa-miR-185-3p, hsa-miR-185-5p, hsa-miR-186-3p, hsa-miR-186-5p, hsa-miR-188-3p, hsa-miR-188-5p, hsa-miR-18a-5p, hsa-miR-18b-5p, hsa-miR-1909-3p, hsa-miR-190a-3p, hsa-miR-1910-3p, hsa-miR-1911-5p,
hsa-miR-192-3p, hsa-miR-192-5p, hsa-miR-193b-3p, hsa-miR-193b-5p, hsa-miR-195-5p, hsa-miR-196b-5p, hsa-miR-197-3p, hsa-miR-1972, hsa-miR-1976, hsa-miR-199a-3p, hsa-miR-199a-5p, hsa-miR-199b-5p, hsa-miR-19a-3p, hsa-miR-19b-3p, hsa-miR-203b-3p, hsa-miR-205-3p, hsa-miR-205-5p, hsa-miR-206, hsa-miR-20a-5p, hsa-miR-20b-5p, hsa-miR-21-3p, hsa-miR-21-5p, hsa-miR-210-3p, hsa-miR-2113, hsa-miR-215-5p,
hsa-miR-216a-3p, hsa-miR-218-5p, hsa-miR-219a-2-3p, hsa-miR-219b-3p, hsa-miR-22-3p, hsa-miR-221-3p, hsa-miR-221-5p, hsa-miR-23a-3p, hsa-miR-23b-3p, hsa-miR-23c, hsa-miR-24-1-5p, hsa-miR-24-2-5p, hsa-miR-24-3p, hsa-miR-2467-3p, hsa-miR-25-3p, hsa-miR-26b-5p, hsa-miR-27a-5p, hsa-miR-301a-3p, hsa-miR-301b-3p, hsa-miR-302a-3p, hsa-miR-302b-3p, hsa-miR-302c-3p, hsa-miR-302d-3p, hsa-miR-302e, hsa-miR-302f,
hsa-miR-30a-5p, hsa-miR-30b-5p, hsa-miR-30c-1-3p, hsa-miR-30c-2-3p, hsa-miR-31-5p, hsa-miR-3120-3p, hsa-miR-3121-3p, hsa-miR-3121-5p, hsa-miR-3127-3p, hsa-miR-3130-3p, hsa-miR-3135b, hsa-miR-3153, hsa-miR-3155a, hsa-miR-3155b, hsa-miR-3158-5p, hsa-miR-3163, hsa-miR-3173-3p, hsa-miR-3190-3p, hsa-miR-3191-5p, hsa-miR-3194-5p, hsa-miR-32-5p, hsa-miR-3202, hsa-miR-326, hsa-miR-328-3p, hsa-miR-328-5p,
hsa-miR-329-3p, hsa-miR-330-3p, hsa-miR-330-5p, hsa-miR-331-3p, hsa-miR-335-3p, hsa-miR-335-5p, hsa-miR-339-5p, hsa-miR-33a-5p, hsa-miR-33b-3p, hsa-miR-340-5p, hsa-miR-342-3p, hsa-miR-345-3p, hsa-miR-34a-5p, hsa-miR-34c-5p, hsa-miR-3605-5p, hsa-miR-3609, hsa-miR-3612, hsa-miR-3613-3p, hsa-miR-3614-3p, hsa-miR-3616-5p, hsa-miR-362-3p, hsa-miR-3622b-5p, hsa-miR-363-3p, hsa-miR-3646, hsa-miR-3652,
hsa-miR-3654, hsa-miR-3658, hsa-miR-365a-3p, hsa-miR-365b-3p, hsa-miR-3662, hsa-miR-3663-5p, hsa-miR-3664-3p, hsa-miR-3666, hsa-miR-367-3p, hsa-miR-3671, hsa-miR-3674, hsa-miR-3675-3p, hsa-miR-3679-3p, hsa-miR-3680-3p, hsa-miR-3681-3p, hsa-miR-3688-5p, hsa-miR-369-3p, hsa-miR-371a-5p, hsa-miR-371b-5p, hsa-miR-372-3p, hsa-miR-372-5p, hsa-miR-373-3p, hsa-miR-373-5p, hsa-miR-374a-5p, hsa-miR-374b-5p,
hsa-miR-375-3p, hsa-miR-377-5p, hsa-miR-378a-3p, hsa-miR-378a-5p, hsa-miR-378b, hsa-miR-378c, hsa-miR-378d, hsa-miR-378e, hsa-miR-378f, hsa-miR-378h, hsa-miR-378i, hsa-miR-382-3p, hsa-miR-383-5p, hsa-miR-3911, hsa-miR-3912-5p, hsa-miR-3914, hsa-miR-3915, hsa-miR-3928-3p, hsa-miR-3934-5p, hsa-miR-3941, hsa-miR-3942-3p, hsa-miR-3942-5p, hsa-miR-3978, hsa-miR-409-3p, hsa-miR-410-3p,
hsa-miR-411-5p, hsa-miR-412-3p, hsa-miR-422a, hsa-miR-424-3p, hsa-miR-424-5p, hsa-miR-425-3p, hsa-miR-4257, hsa-miR-4258, hsa-miR-4261, hsa-miR-4265, hsa-miR-4266, hsa-miR-4269, hsa-miR-4271, hsa-miR-4277, hsa-miR-4281, hsa-miR-4282, hsa-miR-4284, hsa-miR-4287, hsa-miR-4295, hsa-miR-4296, hsa-miR-4306, hsa-miR-4311, hsa-miR-4312, hsa-miR-4322, hsa-miR-4325,
hsa-miR-4422, hsa-miR-4423-5p, hsa-miR-4428, hsa-miR-4430, hsa-miR-4434, hsa-miR-4436a, hsa-miR-4436b-5p, hsa-miR-4438, hsa-miR-4443, hsa-miR-4445-3p, hsa-miR-4455, hsa-miR-4464, hsa-miR-4474-3p, hsa-miR-4474-5p, hsa-miR-4475, hsa-miR-4476, hsa-miR-4482-3p, hsa-miR-4487, hsa-miR-4491, hsa-miR-449a, hsa-miR-449b-5p, hsa-miR-450b-3p, hsa-miR-450b-5p, hsa-miR-4516, hsa-miR-4518,
hsa-miR-451a, hsa-miR-4520-3p, hsa-miR-4522, hsa-miR-4531, hsa-miR-4533, hsa-miR-454-3p, hsa-miR-455-3p, hsa-miR-4633-5p, hsa-miR-4638-3p, hsa-miR-4640-5p, hsa-miR-4643, hsa-miR-4644, hsa-miR-4645-5p, hsa-miR-4651, hsa-miR-4657, hsa-miR-4659a-3p, hsa-miR-4659b-3p, hsa-miR-466, hsa-miR-4660, hsa-miR-4661-3p, hsa-miR-4668-5p, hsa-miR-4672, hsa-miR-4673, hsa-miR-4676-5p, hsa-miR-4683,
hsa-miR-4685-3p, hsa-miR-4689, hsa-miR-4693-3p, hsa-miR-4695-3p, hsa-miR-4695-5p, hsa-miR-4698, hsa-miR-4700-3p, hsa-miR-4701-3p, hsa-miR-4703-5p, hsa-miR-4707-3p, hsa-miR-4709-5p, hsa-miR-4712-3p, hsa-miR-4713-3p, hsa-miR-4714-3p, hsa-miR-4716-3p, hsa-miR-4716-5p, hsa-miR-4717-5p, hsa-miR-4722-3p, hsa-miR-4722-5p, hsa-miR-4723-5p, hsa-miR-4725-3p, hsa-miR-4725-5p, hsa-miR-4726-5p, hsa-miR-4728-5p, hsa-miR-4731-5p,
hsa-miR-4732-3p, hsa-miR-4733-5p, hsa-miR-4735-5p, hsa-miR-4739, hsa-miR-4742-3p, hsa-miR-4742-5p, hsa-miR-4744, hsa-miR-4747-5p, hsa-miR-4748, hsa-miR-4751, hsa-miR-4753-3p, hsa-miR-4753-5p, hsa-miR-4755-3p, hsa-miR-4756-5p, hsa-miR-4757-3p, hsa-miR-4763-3p, hsa-miR-4764-5p, hsa-miR-4768-3p, hsa-miR-4768-5p, hsa-miR-4772-3p, hsa-miR-4772-5p, hsa-miR-4775, hsa-miR-4778-3p, hsa-miR-4779, hsa-miR-4781-3p,
hsa-miR-4789-3p, hsa-miR-4789-5p, hsa-miR-4790-3p, hsa-miR-4793-3p, hsa-miR-4796-3p, hsa-miR-4802-3p, hsa-miR-483-3p, hsa-miR-483-5p, hsa-miR-484, hsa-miR-486-3p, hsa-miR-488-3p, hsa-miR-488-5p, hsa-miR-490-5p, hsa-miR-493-5p, hsa-miR-494-3p, hsa-miR-495-3p, hsa-miR-496, hsa-miR-497-5p, hsa-miR-5000-3p, hsa-miR-5007-3p, hsa-miR-5008-3p, hsa-miR-500a-5p, hsa-miR-501-5p, hsa-miR-5010-3p, hsa-miR-5011-5p,
hsa-miR-504-3p, hsa-miR-5047, hsa-miR-505-3p, hsa-miR-506-5p, hsa-miR-507, hsa-miR-508-5p, hsa-miR-5088-3p, hsa-miR-5093, hsa-miR-512-3p, hsa-miR-515-3p, hsa-miR-518c-5p, hsa-miR-5192, hsa-miR-5195-3p, hsa-miR-5196-5p, hsa-miR-5197-5p, hsa-miR-519a-3p, hsa-miR-519b-3p, hsa-miR-519c-3p, hsa-miR-519d-3p, hsa-miR-519d-5p, hsa-miR-519e-3p, hsa-miR-520a-3p, hsa-miR-520a-5p, hsa-miR-520b-3p, hsa-miR-520c-3p,
hsa-miR-520d-3p, hsa-miR-520e-3p, hsa-miR-520g-3p, hsa-miR-520h, hsa-miR-526b-3p, hsa-miR-539-5p, hsa-miR-541-3p, hsa-miR-542-3p, hsa-miR-544a, hsa-miR-545-3p, hsa-miR-548aa, hsa-miR-548ad-3p, hsa-miR-548ah-5p, hsa-miR-548aj-5p, hsa-miR-548ap-3p, hsa-miR-548as-3p, hsa-miR-548at-3p, hsa-miR-548au-3p, hsa-miR-548aw, hsa-miR-548ay-3p, hsa-miR-548az-5p, hsa-miR-548e-5p, hsa-miR-548f-5p, hsa-miR-548g-5p, hsa-miR-548n,
hsa-miR-548p, hsa-miR-548t-3p, hsa-miR-548t-5p, hsa-miR-548u, hsa-miR-548x-5p, hsa-miR-551b-5p, hsa-miR-552-3p, hsa-miR-557, hsa-miR-5582-5p, hsa-miR-5584-5p, hsa-miR-5586-3p, hsa-miR-5587-5p, hsa-miR-5589-5p, hsa-miR-5590-5p, hsa-miR-564, hsa-miR-5680, hsa-miR-5692a, hsa-miR-5692b, hsa-miR-5692c, hsa-miR-5693, hsa-miR-5697, hsa-miR-5698, hsa-miR-5703, hsa-miR-573, hsa-miR-575,
hsa-miR-577, hsa-miR-583, hsa-miR-584-3p, hsa-miR-586, hsa-miR-590-3p, hsa-miR-595, hsa-miR-603, hsa-miR-605-5p, hsa-miR-607, hsa-miR-6077, hsa-miR-608, hsa-miR-6083, hsa-miR-6086, hsa-miR-6089, hsa-miR-6124, hsa-miR-6128, hsa-miR-6131, hsa-miR-6132, hsa-miR-615-3p, hsa-miR-616-5p, hsa-miR-619-5p, hsa-miR-620, hsa-miR-622, hsa-miR-625-3p, hsa-miR-637,
hsa-miR-638, hsa-miR-644a, hsa-miR-6499-3p, hsa-miR-650, hsa-miR-6501-5p, hsa-miR-6503-3p, hsa-miR-6506-5p, hsa-miR-6508-5p, hsa-miR-6510-5p, hsa-miR-6511a-5p, hsa-miR-6512-3p, hsa-miR-6512-5p, hsa-miR-6513-3p, hsa-miR-6516-3p, hsa-miR-6516-5p, hsa-miR-652-3p, hsa-miR-653-5p, hsa-miR-654-3p, hsa-miR-654-5p, hsa-miR-656-3p, hsa-miR-664b-5p, hsa-miR-665, hsa-miR-6715b-5p, hsa-miR-6720-5p, hsa-miR-6721-5p,
hsa-miR-6722-3p, hsa-miR-6727-3p, hsa-miR-6731-5p, hsa-miR-6733-5p, hsa-miR-6736-3p, hsa-miR-6736-5p, hsa-miR-6737-3p, hsa-miR-6739-5p, hsa-miR-6744-5p, hsa-miR-6747-3p, hsa-miR-6749-3p, hsa-miR-6754-3p, hsa-miR-6756-3p, hsa-miR-6756-5p, hsa-miR-6757-3p, hsa-miR-6764-3p, hsa-miR-6766-5p, hsa-miR-6768-3p, hsa-miR-6768-5p, hsa-miR-6771-5p, hsa-miR-6778-3p, hsa-miR-6780b-3p, hsa-miR-6780b-5p, hsa-miR-6782-5p, hsa-miR-6783-3p,
hsa-miR-6783-5p, hsa-miR-6785-5p, hsa-miR-6787-3p, hsa-miR-6788-5p, hsa-miR-6789-3p, hsa-miR-6794-3p, hsa-miR-6794-5p, hsa-miR-6797-5p, hsa-miR-6798-5p, hsa-miR-6801-3p, hsa-miR-6801-5p, hsa-miR-6804-5p, hsa-miR-6807-5p, hsa-miR-6808-5p, hsa-miR-6809-3p, hsa-miR-6809-5p, hsa-miR-6810-3p, hsa-miR-6815-3p, hsa-miR-6817-3p, hsa-miR-6824-3p, hsa-miR-6824-5p, hsa-miR-6825-5p, hsa-miR-6826-3p, hsa-miR-6832-5p, hsa-miR-6833-3p,
hsa-miR-6833-5p, hsa-miR-6835-3p, hsa-miR-6836-5p, hsa-miR-6837-3p, hsa-miR-6838-5p, hsa-miR-6840-3p, hsa-miR-6843-3p, hsa-miR-6847-5p, hsa-miR-6848-3p, hsa-miR-6849-3p, hsa-miR-6858-3p, hsa-miR-6866-3p, hsa-miR-6868-3p, hsa-miR-6868-5p, hsa-miR-6870-5p, hsa-miR-6871-5p, hsa-miR-6872-3p, hsa-miR-6873-3p, hsa-miR-6873-5p, hsa-miR-6875-3p, hsa-miR-6876-5p, hsa-miR-6878-5p, hsa-miR-6883-5p, hsa-miR-6885-5p, hsa-miR-6888-5p,
hsa-miR-6889-3p, hsa-miR-6890-3p, hsa-miR-6891-5p, hsa-miR-6892-5p, hsa-miR-6893-5p, hsa-miR-6895-5p, hsa-miR-708-5p, hsa-miR-7107-5p, hsa-miR-7108-3p, hsa-miR-7110-3p, hsa-miR-7111-5p, hsa-miR-7151-3p, hsa-miR-7156-3p, hsa-miR-7157-3p, hsa-miR-7159-3p, hsa-miR-7161-5p, hsa-miR-744-3p, hsa-miR-759, hsa-miR-764, hsa-miR-765, hsa-miR-766-3p, hsa-miR-766-5p, hsa-miR-769-3p, hsa-miR-7703, hsa-miR-7844-5p,
hsa-miR-7845-5p, hsa-miR-7847-3p, hsa-miR-7849-3p, hsa-miR-7973, hsa-miR-8063, hsa-miR-8067, hsa-miR-8073, hsa-miR-8083, hsa-miR-8084, hsa-miR-8085, hsa-miR-8086, hsa-miR-8485, hsa-miR-875-3p, hsa-miR-877-5p, hsa-miR-885-3p, hsa-miR-885-5p, hsa-miR-891a-3p, hsa-miR-92a-3p, hsa-miR-92b-3p, hsa-miR-93-5p, hsa-miR-940, hsa-miR-941, hsa-miR-95-5p, hsa-miR-96-5p, hsa-miR-98-5p,
hsa-miR-99a-5p
